ZNF737 (zinc finger protein 737)
Homo sapiens, TransmiR v3, ChIP-seq

Level 1: binding at a predicted promoter (14):
- hsa-mir-12136
- hsa-mir-1302-10
- hsa-mir-1302-3
- hsa-mir-153-1
- hsa-mir-2467
- hsa-mir-4440
- hsa-mir-4441
- hsa-mir-4477a
- hsa-mir-4485
- hsa-mir-4503
- hsa-mir-4793
- hsa-mir-626
- hsa-mir-6724-3
- hsa-mir-7-3

Level 2: binding at a promoter supported by high-throughput data (7):
- hsa-mir-762
- hsa-mir-3662
- hsa-mir-6512
- hsa-mir-6866
- hsa-mir-4727
- hsa-mir-6859-3
- hsa-mir-4774
